Well Differentiated Oligodendroglioma
Homo sapiens, Enrichr library DisGeNET

Set type: genes associated with a disease
Resource: https://www.disgenet.org

Genes (174):
ACLY, ADCYAP1R1, ADM, AJAP1, ANXA1, AP5Z1, APC, ARHGAP24, ARHGAP35, ARHGEF16, ASCL1, ATN1, ATRX, AURKA, BCAN, BCL2, BEX2, BICRA, BIRC5, BRAF, BTG2, CACNA1F, CAV1, CCND1, CD63,
CDH1, CDK2, CDK4, CDKN1B, CDKN2A, CDKN2B, CDKN2C, CHI3L1, CIB1, CIC, CITED4, CNP, CNTN2, CNTNAP1, CNTNAP2, COL11A2, CREB1, CRISP2, CSE1L, DCX, DERL1, DES, DIRAS3, DMBT1, DTX1,
DUSP2, EDIL3, EGFR, ERBB2, ERCC2, ETV4, EZH2, FGF2, FGFR1, FLT1, FUBP1, FXN, GDF15, GDNF, GEMIN7, GFAP, GFOD3P, H3-3A, H3C1, HES1, HES6, HEY1, HMGB1, HNRNPA1, HNRNPA1P10,
HPSE, HTC2, IDH1, IDH2, IGFBP2, IL13, IL2, IL2RB, INA, ITGA2B, KIAA1549, KLF6, LGALS1, LGALS3, LHX3, LRIG1, LRIG2, MAL2, MAP3K8, MBP, MDM2, MELK, MET, MGMT, MIB1,
MIR134, MIR137, MIR409, MKI67, MRPL28, MSH6, MXD4, MYT1L, NDC80, NES, NKX2-2, NOP53, NOTCH1, NOTCH2, NPY, NXT1, OLIG1, OLIG2, PARP1, PCNA, PDE3B, PDGFA, PDGFRA, PLA2G4A, PLA2G4C,
POT1, POU3F1, PRSS55, PSMA5, PSMG1, PTEN, PTGS2, RAB2A, RAB3D, RAC1, RASA1, RCC1, REST, RGS6, RIMS2, RYBP, SLC1A1, SLC5A8, SLC9A1, SMARCA2, SMARCA4, SNCB, SOX10, SOX2, SPZ1,
SST, STAR, SUB1, SULT1E1, SULT2A1, SYN1, SYP, TERT, TFPI, THBS1, TIMP4, TNR, TP53, TP73, TSC1, TSC22D1, TUBB3, TYROBP, UGT8, VEGFA, WT1-AS, XRCC6P5, ZAP70, ZNF296
